mannonate dehydratase activity
Escherichia coli K-12, Gene Ontology annotations

Catalysis of the reaction: D-mannonate = 2-dehydro-3-deoxy-D-gluconate + H2O.

Identifier: GO:0008927
Parent terms: is a hydro-lyase activity
Aspect: molecular function
Evidence codes: IBA biological aspect of ancestor; IDA direct assay; IEA electronic annotation; IMP mutant phenotype

Genes annotated directly (2):
- rspA (mandelate racemase/muconate lactonizing enzyme family protein RspA): enables, IEA
- uxuA (D-mannonate dehydratase): enables, IDA PMID:3038546; IDA PMID:4581499; IMP PMID:6997264; IEA; 1 more
